Organism: Homo sapiens
Source: Rat Genome Database disease ontology annotations
Evidence codes: IAGP association of genotype and phenotype

Genes annotated directly (1):
- ZDHHC15 (zDHHC palmitoyltransferase 15): IAGP from ClinVar PMID:15915161

Disease: non-syndromic X-linked intellectual disability 91
A non-syndromic X-linked intellectual disability characterized by severe intellectual disability that has material basis in heterozygous mutation in a region on chromosome Xq13.3.
Identifier: DOID:0112043
Synonyms: MRX91; XLID91; X-linked intellectual developmental disorder 91; X-linked intellectual disability 91; X-linked mental retardation 91
Parent terms: is a non-syndromic X-linked intellectual disability; is a X-linked dominant disease
